Relations of Homo sapiens MBNL3 in curated interaction databases, through Pathway Commons

MBNL3 interacts with BAG2 (BioGRID) [PMID 33961781]; BMI1 (IntAct) [PMID 34316702]; CPNE5 (IntAct/BioGRID) [PMID 28514442, 33961781]; DAB1 (IntAct/BioGRID) [PMID 25416956]; IGF2BP1 (BioGRID) [PMID 35271311]; MBNL1 (IntAct/BioGRID) [PMID 26186194, 28514442, 33961781]; MOV10 (BioGRID) [PMID 22658674]; NXF1 (BioGRID) [PMID 22658674]; PRR20A (BioGRID) [PMID 32296183]; PRR20B (BioGRID) [PMID 32296183]; PRR20C (BioGRID) [PMID 32296183]; PRR20D (IntAct/BioGRID) [PMID 32296183]; PRR20E (BioGRID) [PMID 32296183]; RAF1 (BioGRID) [PMID 36244648]; SHMT2 (BioGRID) [PMID 22658674]; SRPK1 (IntAct/BioGRID) [PMID 23602568].